ZNF835 (zinc finger protein 835)
Homo sapiens, ChEA3 tissue library, all tissues

Content: genes co-expressed with the factor in samples of this tissue

Co-expressed genes (300):
ZBTB8B, TCF23, MARCKSL1P2, CCDC38, SAG, C2orf92, ZBTB8A, RP11-307A17.2, HCAR1, CTD-2521M24.4, OPRD1, NPFFR1, USHBP1, TRIM73, RP11-229P13.2, CA5A, TSLIG3C, SLC25A45, MORN3, PCDHB1, ZNF713, RP11-628J14.1, C2orf81, RP11-15G8.1, ZNF99,
ZNF665, CABP4, FFAR4, PDZD7, TMEM266, TMEM213, AP4S1, RP11-617J18.1, CTD-2206N4.4, LETM2, RILPL1, CEACAM22P, CNR2, RP11-111M22.2, AC156455.2, CRX, AP006285.1, AP006285.2, ZNF793, ASPA, LRRC36, Z97634.3, RP5-1000K24.2, MOGAT3, ATP8B3,
NUGGC, PDE6A, XPNPEP3, SLC25A16, ZNF527, GSTO2, ZNF891, CRPPA, CTC-281F24.3, RNFT2, GSTT4, CMB9-22P13.1, ZNF419, RPS6KA5, ATP1A4, IZUMO2, MRLN, ZIC4, KCNG4, MCF2L2, FAM221A, OLA1P3, PLA2G4C, TMEM105, TMEM68,
MPV17L, PCDHGA8, OPA3, AC016712.1, SLC29A4, STPG1, RP11-551L14.4, CFAP97D1, RP11-358L22.2, PRKN, C5AR2, PKD1L2, ZNF556, HINFP, RP5-961K14.2, WDR93, DOCK8-AS1, ZNF382, MIXL1, AC110926.4, GRAMD4P3, GPR155, EML6, NEUROD1, CATSPERG,
NCMAP, RHD, LHFPL5, OR7D2, KRT42P, RSKR, ZNF850, KB-1980E6.2, TRAPPC2, OLA1P2, ASB18, SLC16A12, FLJ42102, FBXO27, XKR9, RP11-473P24.2, PCDHA4, KLC3, RP11-515E23.1, ZNF626, MARVELD2, ZNF483, FBXO48, RP11-583F2.1, NOS1,
SLC9A4, IDO2, RAD52, CEP43, ARL17B, SEC14L6, MSANTD1, ZNF70, FAM153CP, CTD-2547L16.3, TBC1D24, ADAM29, CIBAR1P2, NR1I3, EFCAB11, YWHAQP5, RP11-161H23.10, AP003068.18, SCRG1, AC005752.10, RSPH3, GABPB2, RP11-586D19.1, GTF2IRD2, ZNF766,
DISP2, ZNF785, FAM47E, PCDHA9, AC073065.3, TMEM192, ZNF347, BTBD7P1, FOXL2NB, ZBTB25, ZNF8, ZNF557, SLC7A14, PGBD4, MARVELD3, EXOSC6, RP11-570L14.1, ZNF716, AL354828.2, MARCHF6, ZNG1C, DMAC2L, SPRYD4, LRMDA, ZNF566,
LRTM1, TLCD2, EXD1, RP3-499B10.3, P2RX5-TAX1BP3, SLC1A6, RP11-286N22.8, RIC3, RP11-235D19.2, ANKS4B, GTF2IP7, ZNF674, LPIN3, UBXN2A, HERC2P5, C4orf36, C1orf174, CFAP92, AL353898.1, AC074019.2, FAM227A, PLIN5, ABC7-42404400C24.1, RP11-153M7.3, CDKL5,
MPLKIP, SLC35E3, KIF6, ONECUT3, POLN, FAM76A, SENP5, ACTR3C, ZNF442, OTOA, AC000367.1, RP1-34L19.1, AC083899.1, NOG, USP8, BNIP3P28, SGK3, ZNF286B, EGFL8, RP11-10O17.1, ZNF570, RP1L1, COX6B2, TAF8, NIFKP4,
TFAP4, RP13-130D24.1, OR7E94P, TTC7B, GLB1L3, ADGRD2, ZNF969P, SPATA17, PRSS27, SPATA4, BCAS4, RP11-483G21.3, SLC26A8, TCEANC2, TMPRSS11BNL, PTGR2, RP11-1016B18.1, MRPS17P1, CCNB3P1, DDX25, MANSC1, MDS2, ZNF320, KCTD19, HERC2P8,
DAND5, CNTLN, NMNAT1, RP11-809N15.3, ALG14, BCL2L15, CCDC30, SH2D3A, ZNF500, AARD, RP11-44F14.1, SMIM31, ZNF774, PLA2G2C, APOBEC3D, DZANK1, PLEKHD1, RP11-382D8.5, ZNF568, CCDC122, KIAA1210, ZKSCAN3, SCAND2P, TSLIG1, BCO2,
TOGARAM2, AK9, FBXO36, PAAF1, ACOXL, AC012454.4, LRTOMT, THAP5, SYT14, GSG1, AFG2A, FRRS1L, C1orf167, SFT2D3, YIPF4, ORAI2, OTUD6A, ZNF26, MTND4P30, RP11-566K19.12, CHST12, F2RL3, RPLP0P2, ZNF688, TMEM236
